Organism: Homo sapiens
Source: Rat Genome Database disease ontology annotations
Evidence codes: IAGP association of genotype and phenotype

Genes annotated directly (1):
- HMGB3 (high mobility group box 3): IAGP from OMIM; IAGP from ClinVar PMID:25741868

Disease: syndromic microphthalmia 13
A syndromic microphthalmia characterized by colobomatous microphthalmia, microcephaly, short stature, and psychomotor retardation that has material basis in mutation in the HMGB3 gene on chromosome Xq28.
Identifier: DOID:0111811
Synonyms: colobomatous microphthalmia with microcephaly, short stature, and psychomotor retardation; MAINE MICROPHTHALMOS; MCOPS13; X-linked colobomatous microphthalmia-microcephaly-intellectual disability-short stature syndrome
Parent terms: is a X-linked monogenic disease; is a syndromic microphthalmia; is a microcephaly
